microRNA set: GO0002262 myeloid cell homeostasis
Species: Mus musculus
Database: miEAA, miRWalk GO mature

microRNAs (9):
mmu-miR-106b-5p, mmu-miR-10a-5p, mmu-miR-29b-3p, mmu-miR-17-5p, mmu-miR-24-3p, mmu-miR-21a-5p, mmu-miR-541-5p, mmu-miR-125b-5p, mmu-miR-221-3p
